Set: PMC4696196-12864 2015 2351 MOESM2 ESM.xlsx-Human Murine Orth PPIs-HS Gene MAP3K14
Species: Homo sapiens
Database: Enrichr library Rummagene kinases
Study: PMC4696196
Set type: gene sets mined from supplementary tables of open-access papers
Resource: https://rummagene.com/

Genes (252):
HIPK2, PGR, VPS26C, EPCAM, TMF1, TMX1, FRS2, AP3B2, TM7SF3, PDE1A, SPTLC1, STON1, UFM1, GFM2, SAE1, RSL24D1, TXNL1, SAP18, ZBTB2, EFCAB5, DCAF6, KCNIP1, PPP1R42, CACYBP, IFTAP,
TNFAIP8, SNTB2, TMED10, NRP1, PHC3, NR1D2, NUMB, NUDT19, ARID2, LPL, QKI, SRSF5, SH3RF1, PRICKLE2, BROX, PPP2R2A, RBM7, ANAPC10, FKBP1C, DNAJB4, FHIP2A, FGA, CPEB3, SPRY1, BMI1,
SNRNP200, TOP1MT, JUN, GPBP1, FGFR2, SYPL1, SPACA1, CNTN4, ECH1, CCDC90B, CLCA1, BACH1, VIPAS39, NFE2L2, MED1, CAP1, PI4K2B, BBOF1, PAH, CAPZA2, YME1L1, ZBTB44, PFDN5, NDUFAF3, HSPA8,
VCAM1, UQCRB, TMED5, ROCK2, GSPT1, SRP68, COMMD3-BMI1, RNF38, EIF1AD, CCNDBP1, FMO2, ANKRD66, PDHX, ARID4B, WDR48, UGDH, B2M, NGLY1, CCT8, ZKSCAN3, NSUN4, CEMIP2, DNAJB11, IDO1, DDX10,
EXOC1, VDAC2, PTPN6, AMMECR1, NAA50, NPC2, TUT7, CALU, DMGDH, COPB1, RAB21, NHLRC2, ANKS1B, SUPT7L, EIF1B, SCAF4, ZBTB38, ADAM2, OSBPL1A, SINHCAF, AHCY, POLR2H, SECISBP2L, RHOT1, LPAR6,
PCDH1, TCEA1, DRAM1, CAB39, TARS1, MYG1, TSPYL5, SPATA31D3, GORAB, GLYAT, BAZ2B, SMS, PDK3, PPP3R1, CALR3, VCPIP1, KHDC1, ZFP36L2, RANBP2, MYOF, HSPA14, DDIT3, ATP6AP2, PP2D1, SGIP1,
SGCB, STAM2, HOMEZ, IST1, AP3M1, LPGAT1, GNAI3, PRKAR1A, ARRDC5, ZNF451, ZC3H11A, PALLD, SPAG17, DIDO1, SPOP, ZKSCAN4, SPAG9, FN3K, SNX6, OXR1, CBX5, ADGRF5, PHYH, HSPA5, TMBIM6,
COMMD8, ATP5ME, ZC3H11B, PEDS1, RNF2, NAPG, MOB4, IL6ST, F13A1, GLUD1, RPL17, TRA2B, FILIP1, CD59, NEXN, C2, GLOD4, SFPQ, LAMA3, FLNA, OARD1, SNRPB2, N4BP2L2, MAGED1, TSPAN6,
STON1-GTF2A1L, SDCBP, RARB, CREBZF, CENPC, LGALS3, STX8, ARHGDIB, AGGF1, PARVA, XPA, HYLS1, SLC30A1, IL7R, KIAA1549L, BPNT2, GCC2, SLC15A2, ELF1, GRIA2, PEDS1-UBE2V1, SKIC8, CABYR, ANKRD27, PHYHIPL,
GLUD2, KHDC1L, HDAC9, LYSMD1, EGR1, SIRT1, BEND6, SSR2, JCHAIN, DNAJC18, PTEN, PTBP2, IFNAR2, ANKRD44, CALM1, SETDB1, AZIN1, TMEM167A, IRAG1, PTP4A2, UBE2V2, FKBP1A, ERP27, PANK3, RETREG1,
PPA1, AKR1B1
